DNA damage response
Saccharomyces cerevisiae S288C, Gene Ontology annotations

Any process that results in a change in state or activity of a cell (in terms of movement, secretion, enzyme production, gene expression, etc.) as a result of a stimulus indicating damage to its DNA from environmental insults or errors during metabolism.

Identifier: GO:0006974
Synonyms: cellular DNA damage response; cellular response to DNA damage stimulus; response to genotoxic stress
Parent terms: is a cellular response to stress
Child terms with annotated genes: DNA repair (327); DNA damage tolerance (36); signal transduction in response to DNA damage (44); telomere maintenance in response to DNA damage (2); DNA repair-dependent chromatin remodeling (2)
Aspect: biological process
Further genes annotated only to more specific terms: 319
Evidence codes: HMP high-throughput mutant phenotype; IBA biological aspect of ancestor; IDA direct assay; IEA electronic annotation; IEP expression pattern; IGI genetic interaction; IMP mutant phenotype; NAS non-traceable author statement

Genes annotated directly (63):
- ADA2 (chromatin-binding transcription regulator ADA2): involved in, IMP PMID:15340070
- ARP8 (Arp8p): involved in, IMP PMID:17320816
- BLM10 (proteasome activator BLM10): involved in, IDA PMID:23706739
- CDC28 (cyclin-dependent serine/threonine-protein kinase CDC28): involved in, IDA PMID:26801641
- CKA1 (casein kinase 2 catalytic subunit CKA1): involved in, IDA PMID:11551505; IBA; IEA
- CKA2 (casein kinase 2 catalytic subunit CKA2): involved in, IDA PMID:11551505; IBA; IEA
- CKB1 (casein kinase 2 regulatory subunit CKB1): involved in, IDA PMID:11551505; IEA
- CKB2 (casein kinase 2 regulatory subunit CKB2): involved in, IDA PMID:11551505; IEA
- CLB2 (B-type cyclin CLB2): involved in, IDA PMID:26801641
- CLB5 (B-type cyclin CLB5): involved in, IDA PMID:26801641
- CPR1 (peptidylprolyl isomerase CPR1): involved in, NAS PMID:11711434
- CSM3 (Csm3p): involved in, IEA; IBA
- DDR2 (Ddr2p): involved in, IEP PMID:9473471
- DEF1 (DNA damage-responsive RNA polymerase-degradation factor DEF1): involved in, IDA PMID:11859374; IMP PMID:11859374
- DNA2 (bifunctional ATP-dependent DNA helicase/ssDNA endodeoxyribonuclease DNA2): involved in, IDA PMID:21841787
- FUM1 (fumarase FUM1): involved in, IDA PMID:20231875
- GCN5 (histone acetyltransferase GCN5): involved in, IMP PMID:15340070
- HNT3 (DNA 5'-adenosine monophosphate hydrolase): involved in, IGI with RAD27 PMID:20399152; IMP PMID:20399152; IEA
- HOS2 (histone deacetylase HOS2): involved in, NAS PMID:11711434
- HOS4 (Hos4p): involved in, NAS PMID:11711434
- HST1 (histone deacetylase HST1): involved in, NAS PMID:11711434; IBA
- HUG1 (Hug1p): involved in, IMP PMID:10490641
- IES4 (Ies4p): involved in, IMP PMID:17693258
- IRC21 (Irc21p): involved in, IGI with RAD17 PMID:23273983
- MCD1 (kleisin alpha): involved in, IMP PMID:18614046; IGI with PDS1 PMID:27325700
- MCM2 (MCM DNA helicase complex subunit MCM2): involved in, IMP PMID:22564307
- MHF1 (Mhf1p): involved in, IGI with SRS2 PMID:20347428
- MHF2 (Mhf2p): involved in, IGI with SRS2 PMID:20347428
- MIG3 (Mig3p): involved in, IGI with SNF1 PMID:14993292; IGI with RAD53 PMID:14993292; IGI with RAD23 PMID:19680226; IGI with SNF1 PMID:19680226; 1 more
- MKT1 (Mkt1p): involved in, IMP PMID:18617998; IEA
- MMS22 (Mms22p): involved in, IMP PMID:20174551; IEA
- MMS4 (Mms4p): involved in, IMP PMID:11139495
- MUS81 (Mus81p): involved in, IMP PMID:11139495
- NGG1 (histone acetyltransferase NGG1): involved in, IMP PMID:15340070
- PDS1 (securin): involved in, IGI with MCD1 PMID:27325700
- PHO85 (cyclin-dependent serine/threonine-protein kinase PHO85): involved in, IGI with RAD9 PMID:16964260; IMP PMID:16964260
- PLM2 (Plm2p): involved in, IGI with DUN1 PMID:12760057; IGI with TOS4 PMID:12760057
- PSY2 (Psy2p): involved in, IGI with WSS1 PMID:15598824; IGI with TOF1 PMID:15598824; IBA
- RAD14 (DNA repair protein RAD14): involved in, IDA PMID:23925126
- RAD26 (DNA-dependent ATPase RAD26): involved in, IDA PMID:11859374; IMP PMID:23991048
- RMI1 (Rmi1p): involved in, IGI with MMS4 PMID:15889139; IGI with SLX1 PMID:15889139; IGI with MRC1 PMID:15889139; IGI with RAD51 PMID:15889139; 15 more
- SEN1 (DNA/RNA helicase SEN1): involved in, IMP PMID:23741394
- SET3 (histone-binding protein SET3): involved in, NAS PMID:11711434
- SIF2 (Sif2p): involved in, NAS PMID:11711434
- SLX4 (Slx4p): involved in, IGI with TOP3 PMID:11139495; IGI with SGS1 PMID:11139495
- SLX5 (SUMO-targeted ubiquitin ligase complex subunit SLX5): involved in, IGI with TOP3 PMID:11139495; IGI with SGS1 PMID:11139495; IMP PMID:11139495; IMP PMID:16325482
- SLX8 (SUMO-targeted ubiquitin ligase complex subunit SLX8): involved in, IGI with TOP3 PMID:11139495; IGI with SGS1 PMID:11139495; IMP PMID:11139495; IMP PMID:16325482
- SML1 (ribonucleotide reductase inhibiting protein SML1): involved in, IMP PMID:9774971
- SNT1 (Snt1p): involved in, NAS PMID:11711434
- TEL1 (DNA-binding protein kinase TEL1): involved in, IMP PMID:17347674; IEA
- TOR1 (phosphatidylinositol kinase-related protein kinase TOR1): involved in, IMP PMID:17698581
- TOS4 (Tos4p): involved in, IGI with DUN1 PMID:12760057; IGI with PLM2 PMID:12760057; IGI with DUN1 (has input hydroxyurea) PMID:22333912
- TTI2 (Tti2p): involved in, IMP PMID:27172216
- TUP1 (chromatin-silencing transcriptional regulator TUP1): involved in, IMP PMID:9741624
- UBP12 (putative ubiquitin-specific protease UBP12): involved in, IGI with UBP10 PMID:31665643
- UFO1 (SCF ubiquitin ligase complex subunit UFO1): involved in, IMP PMID:10963670; IBA
- UMP1 (Ump1p): involved in, IDA PMID:10975253
- WTM2 (transcriptional modulator): involved in, IMP PMID:16980392
- YDR433W: involved in, HMP PMID:12482937
- YEN1 (crossover junction endodeoxyribonuclease): involved in, IGI with MUS81 PMID:20106725
- YIM1 (Yim1p): involved in, IMP PMID:12077312
- YLR235C: involved in, HMP PMID:12482937
- YNK1 (nucleoside diphosphate kinase): involved in, IMP PMID:18983998

Genes annotated directly: involved in, IBA (8):
RTT109, DPB4, POA1, YMR027W, SIR2, MFB1, UBA1, HCS1

Genes annotated directly: involved in, IEA (5):
RTT107, ARP4, ESA1, YMR114C, RAD18

Complexes and other annotated entities (4):
- CLB2-CDC28 kinase complex: involved in, IDA PMID:26801641
- RAD26-DEF1 stalled RNAPII response complex: involved in, IDA PMID:11859374
- SET3C histone deacetylase complex: involved in, NAS PMID:11711434
- CLB5-CDC28 kinase complex: involved in, IDA PMID:26801641
